Organism: Homo sapiens
Source: Harmonizome dataset HPO Gene-Disease Associations
Set type: phenotype
Association: gene-phenotype associations by mapping disease genes to disease phenotypes
Measurement: association by data aggregation

Genes (17):
ARSB, FUCA1, GALNS, GLB1, GNPTAB, GNS, GUSB, HGSNAT, HYAL1, IDS, IDUA, MCOLN1, NAGLU, PAPSS2, RMRP, SGSH, SUMF1

Gene list: abnormality of polysaccharide metabolism
An abnormality of the metabolism of polysaccharide. (Human Phenotype Ontology, HP_0011012)
Link: http://compbio.charite.de/hpoweb/showterm?id=HP:0011012
